Disease: skin melanoma
Species: Homo sapiens
Database: Rat Genome Database disease ontology annotations
Description: A skin cancer that has material basis in melanocytes.
Identifier: DOID:8923
Synonyms: cutaneous malignant melanoma; cutaneous melanoma; hereditary dysplastic nevus syndrome; malignant melanoma of skin
Parent terms: is a melanoma; is a skin cancer
Child terms with annotated genes: spitzoid melanoma (1); familial melanoma (18)
Evidence codes: EXP inferred from experiment; HEP high-throughput expression pattern; IAGP association of genotype and phenotype; IEP expression pattern; IMP mutant phenotype; ISS sequence or structural similarity

Genes annotated directly (53):
- AFF4 (ALF transcription elongation factor 4): disease progression, IEP PMID:33417923
- AGT (angiotensinogen): IEP PMID:19394758
- ARHGAP44 (Rho GTPase activating protein 44): severity, IAGP PMID:28510328
- BAP1 (BRCA1 associated deubiquitinase 1): EXP from CTD PMID:25231345
- BIRC2 (baculoviral IAP repeat containing 2): exacerbates, HEP PMID:31964418
- BRAF (B-Raf proto-oncogene, serine/threonine kinase): EXP from CTD; IAGP from ClinVar PMID:16439621; IAGP from ClinVar PMID:24033266; 3 more
- BRCA2 (BRCA2 DNA repair associated): IAGP from ClinVar PMID:15145354 | disease progression, IAGP PMID:25243787
- CCL2 (C-C motif chemokine ligand 2): disease progression, IAGP PMID:17169533
- CD40 (CD40 molecule): disease progression, IEP PMID:8952530
- CDK4 (cyclin dependent kinase 4): EXP from CTD; IAGP from ClinVar PMID:11756559
- CDKN2A (cyclin dependent kinase inhibitor 2A): EXP from CTD PMID:22080950; IAGP PMID:10338331; IAGP PMID:20653773; 1 more
- CHAF1B (chromatin assembly factor 1 subunit B): severity, IEP PMID:20178651
- CHEK2 (checkpoint kinase 2): IAGP from ClinVar PMID:10617473
- CNR1 (cannabinoid receptor 1): EXP from CTD PMID:28131817
- CREB1 (cAMP responsive element binding protein 1): EXP from CTD PMID:29179997
- CTCF (CCCTC-binding factor): IAGP PMID:27974201
- CTNNB1 (catenin beta 1): IAGP from ClinVar PMID:10192393
- DDR1 (discoidin domain receptor tyrosine kinase 1): severity, IEP PMID:31271515 | treatment, IMP PMID:31271515
- DNMT3B (DNA methyltransferase 3 beta): disease progression, IEP PMID:21081840
- EML1 (EMAP like 1): disease progression, IAGP PMID:34249459
- FANCA (FA complementation group A): disease progression, IAGP PMID:25243787
- FANCD2 (FA complementation group D2): IEP PMID:21697891
- FBXW7 (F-box and WD repeat domain containing 7): IAGP from ClinVar PMID:26619011
- GPX1 (glutathione peroxidase 1): HEP PMID:29535818
- GRM1 (glutamate metabotropic receptor 1): ISS from MouseDO
- GSTM1 (glutathione S-transferase mu 1): susceptibility, IAGP PMID:11352862
- GSTT1 (glutathione S-transferase theta 1): susceptibility, IAGP PMID:11352862
- HIF1A (hypoxia inducible factor 1 subunit alpha): IEP PMID:19558170
- ICAM1 (intercellular adhesion molecule 1): disease progression, IAGP PMID:16313300
- IDH1 (isocitrate dehydrogenase (NADP(+)) 1): IAGP from ClinVar PMID:22160010
- JMJD6 (jumonji domain containing 6, arginine demethylase and lysine hydroxylase): EXP from CTD PMID:30619488
- LOC126806658: IAGP from ClinVar PMID:10192393
- MC1R (melanocortin 1 receptor): EXP from CTD
- MIR21 (microRNA 21): disease progression, IEP PMID:26150475
- MITF (melanocyte inducing transcription factor): EXP from CTD PMID:22012259; IAGP from ClinVar PMID:10578055
- MMP1 (matrix metallopeptidase 1): IAGP PMID:20655738 | disease progression, IAGP PMID:22198560
- MMP2 (matrix metallopeptidase 2): IEP PMID:12404291; IEP PMID:20966734 | severity, IEP PMID:18251742
- MMP9 (matrix metallopeptidase 9): IEP PMID:12404291 | disease progression, IAGP PMID:17346338
- MT-TH (mitochondrially encoded tRNA histidine): IAGP from ClinVar PMID:31965079
- NAIP (NLR family apoptosis inhibitory protein): exacerbates, HEP PMID:31964418
- OCA2 (OCA2 melanosomal transmembrane protein): susceptibility, IAGP PMID:15889046; IAGP PMID:19710684; IAGP PMID:24617981
- PDCD4 (programmed cell death 4): disease progression, IEP PMID:26150475
- PIK3CA (phosphatidylinositol-4,5-bisphosphate 3-kinase catalytic subunit alpha): IAGP from ClinVar PMID:15016963; IAGP from ClinVar PMID:26619011
- POT1 (protection of telomeres 1): IAGP from ClinVar PMID:28492532
- PTEN (phosphatase and tensin homolog): IAGP from ClinVar PMID:1097835
- STAT3 (signal transducer and activator of transcription 3): disease progression, IEP PMID:21876460
- STK11 (serine/threonine kinase 11): EXP from CTD; IAGP from ClinVar PMID:19340305; IAGP from ClinVar PMID:25452441; 3 more
- TERT (telomerase reverse transcriptase): EXP from CTD
- TP53 (tumor protein p53): IAGP from ClinVar PMID:10432928; IAGP from ClinVar PMID:10864200; IAGP from ClinVar PMID:10871862; 3 more
- TP73 (tumor protein p73): HEP PMID:30420492
- TYR (tyrosinase): susceptibility, IAGP PMID:21906913
- VDR (vitamin D receptor): susceptibility, IAGP PMID:16990805
- XRCC3 (X-ray repair cross complementing 3): EXP from CTD

Shown not to apply (1):
- VDR : no association, IAGP PMID:19615888; IAGP PMID:22576141

Further genes annotated to more specific terms (8):
- LOC110806263
- LOC130001603
- LOC130008148
- LOC130062899
- MARCHF9 (membrane associated ring-CH-type finger 9)
- MIR6759 (microRNA 6759)
- NRAS (NRAS proto-oncogene, GTPase)
- TSPAN31 (tetraspanin 31)
